# Osteoarthrosis

Organism: Homo sapiens
Source: Harmonizome dataset DisGeNET Gene-Disease Associations
Set type: disease
Association: gene-disease associations curated from genetic association studies
Measurement: genetic association by data aggregation from genome-wide association and other genetic association studies

Genes (118):
ACAA2 ACAN ACO1 ACTB ADAMTS5 ADGRG2 AGER AK4 AKR1C1 AKR1C2 ALDH1A2 ASPN ATP1A3 ATP6V1B2 ATP7A BMP4 BMP6 BMP7 BMPR1A CALCA CASP3 CASP9 CAV1 CDKN2A CHI3L1
CLIC1 CLIC4 CLU COL11A1 COL1A2 COL2A1 COL6A2 COL9A1 COMP CTSD CTSK CXCL2 CXCL6 DAPP1 DDX3X DPEP1 DPYSL2 EDIL3 EEF2 ENO1 ENPP1 ERG ERRFI1 ESD ETFA
EZR FGF18 FRZB FTL GABPA GAPDH GDF5 GLS GSTK1 HADHA HIBCH IDH2 IDH3A IHH IL1B IMMT ISOC2 LTBP3 MATN3 MMP13 MSN MVP MYH13 NAPEPLD NDUFS8
NDUFV1 NFE2L2 NME2 OPA1 P3H3 PDCD6IP PDHA1 PECAM1 PLCD1 PLOD2 PLS3 POU3F3 PPARG PPP2R1A PSMB1 RAN RCN3 RUNX2 S100A4 SCRN1 SDCBP SDHA SEC23A SERPINA1 SGCG
SLC2A1 SMAD3 SOD2 TFPI2 TGFB1 TGFBR1 TGM2 TNFRSF10A TNFSF10 TNFSF15 TRAP1 TRIM2 TRPV4 TXNRD1 TXNRD2 VDAC2 VIM YWHAQ

Link: https://www.disgenet.org/browser/0/1/0/C0086743
